Organism: Homo sapiens
Source: Alliance of Genome Resources disease annotations
Evidence codes: IAGP association of genotype and phenotype

Associated genes (1):
- GJB2 (gap junction protein beta 2): implicated, IAGP PMID:24975403; IAGP PMID:18688874; IAGP PMID:17993581; 2 more

Disease: palmoplantar keratoderma-deafness syndrome
A syndrome characterized by sensorineural hearing loss and progressive hyperkeratosis of the palms and soles that has material basis in heterozygous mutation in the GJB2 gene on chromosome 13q12.11.
Identifier: DOID:0111505
Synonyms: diffuse palmoplantar keratoderma with deafness; focal palmoplantar keratoderma with sensorineural deafness; hereditary palmoplantar keratoderma with deafness; Palmoplantar Hyperkeratosis-Deafness Syndrome; Palmoplantar Hyperkeratosis-Hearing Loss Syndrome; palmoplantar keratoderma and sensorineural deafness
Parent terms: is a autosomal dominant disease; is a sensorineural hearing loss; is a syndrome; is a palmoplantar keratosis
